Organism: Mus musculus (genes given as human orthologs)
Source: Harmonizome dataset ENCODE Transcription Factor Binding Site Profiles (part 1 of 3)
Set type: transcription factor binding site profile
Association: gene-transcription factor binding site profile associations by binding of transcription factor near transcription start site of gene in cell line
Measurement: transcription factor DNA-binding by ChIP-seq

Genes (7865):
CLTRN, MINK1, TNFAIP1, ZDHHC6, RPS27, SMG7, CTSW, SNORD58B, DPH3, ST14, USP24, NAT9, UBALD1, ASNSD1, WBP2, CREBRF, RGMB, WASF1, CCDC17, SCLY, TIMM23, RAD51D, TAF2, LRTOMT, TSHZ2,
PDK1, WDR3, SDHAF3, LGALS3BP, RANBP6, PRXL2B, USP45, TMEM120A, C20orf96, INO80, DCAF17, SLC31A2, ZNF235, SMYD4, KNTC1, TBPL1, MRFAP1, PRDM9, SLC1A1, RFX1, UNC119B, RSBN1L, CENPI, PRPF8, AMN1,
MTF1, ARL6, BBOF1, GCAT, CA4, CREB3, STAT2, PTPN2, RNF2, WDR41, GLB1, ATRAID, SPPL2B, TLE3, ALKBH5, USH1C, TMEM50A, ITGAV, C15orf40, PRDM11, PPP6R3, TBL3, PUF60, PRKCA, SMG5,
DAGLB, ZNF426, SERTAD1, CCDC93, COLGALT1, LARGE1, PITRM1, TINAG, RPS6KB2, ZNF14, PHF1, AFF4, DUS4L, C19orf12, TSC22D1, CTDNEP1, TEK, TLN1, PSMA1, COG7, SUSD2, FMNL3, EIF2B1, TMF1, EIF3E,
GGA2, MERTK, CXorf38, C2orf68, ACVR1, PLOD1, TMEM213, GTF3C5, PNPLA3, EMC10, RFFL, DDX11, SSH1, FZD1, SNORA7A, FBXO38, SMO, MROH1, SECISBP2L, PPP1R35, SDC2, ACY3, MITD1, SAYSD1, GIMAP1,
RPL15, TGFBRAP1, TMEM177, PTPRJ, SHISA5, NABP2, CETN3, MAGEE1, STRAP, RNF38, PES1, ACSL1, WFIKKN1, ZNF467, C7orf25, SELENOI, RHCG, CHTF8, PSMB5, GLB1L2, AFDN, NPLOC4, POLD4, PIPOX, HNRNPM,
STX12, TBC1D5, IBTK, TOR1AIP1, PAFAH1B2, FZD5, ACTR1A, TAF9B, P4HB, COPS5, PGM2, RPL19, SMAD3, VGLL4, UQCC1, SUFU, UQCRFS1, RPUSD4, NAA35, MIR1224, ATP13A1, ACAD9, MAP2K3, CCSER2, ZNF473,
KDM3A, SPTSSA, MYO1C, CEP15, CCDC71L, FARS2, HRAS, NANP, H2BC27P, NUDCD3, ARF5, ENTREP3, PCGF3, BMP6, RNF14, IARS2, MRPL37, UTP11, PROZ, MAST4, XYLT2, DPF2, SMARCA2, RIOK1, DKC1,
PRDM16, COA4, SENP7, CRIM1, ARL6IP5, OSER1, AFMID, RNPC3, TCEAL9, NIBAN1, MYG1, ATP5MC2, TRIAP1, FASN, RPL23, SLC2A1, NRAS, CCN2, AP4S1, CLPTM1, EHD2, TBC1D22A, EEF1B2, FLRT3, TRIM68,
TM9SF1, UBXN2A, MST1, FOXRED2, ZNF354C, MLXIP, ZNF784, TRNT1, GDF15, MAT2A, SMIM1, CHKB, MARK2, MAGEH1, SLC6A6, PITPNB, ENO1, TOB1, PIGL, FAM120B, GNG3, PRDX3, TPI1, SFXN4, POLR1F,
ZNF703, RPS17, CEP57L1, CHERP, CBX4, ZNF148, CENPC, GLIS3, AFG3L2, TMX1, RBM33, FUT9, PDXK, ORC5, ADAP2, OGT, BAD, MIR29C, PNP, ZNF513, MLLT11, MIEF2, PSKH1, COTL1, CCDC28B,
B4GALNT3, THYN1, PHF12, BTBD9, DEPDC7, GPR108, POLE4, WDR75, TNNC1, GAN, RNF41, CASP9, ERLEC1, PIAS1, HTRA1, SPCS1, ZER1, ABHD17C, RAP2A, FDXR, NECTIN1, STK17B, RBM42, SH3TC2, FCER1G,
MIF4GD, LARGE2, CRYZ, NEDD9, CIZ1, TSPYL2, MIER3, DAAM1, BAZ1A, ZNF275, GRB10, LRRIQ3, AGAP1, TRA2B, FAM222B, MPDU1, L2HGDH, MPV17L, UPB1, CYREN, KNL1, TMEM135, SNX30, RGL2, WDR5B,
SNRPD3, SNHG5, NDUFA13, TMEM68, BCL2L1, MED21, FAM219A, SRPRA, HNRNPH1, MRPL48, AGTR1, RAB11FIP3, FECH, RBSN, ZBTB7B, IMP3, PDGFA, TST, SLC45A3, XPO7, KCNJ15, TJP3, H1-1, PTPN13, PAH,
RPL7A, PON2, ABCF2, MRPL54, YJU2, ZBTB5, CCT2, DNAJC1, IFITM3, ZNF329, PEAR1, FLYWCH1, COPS2, PROSER1, CPEB2, CNNM2, SNORD38A, FRZB, SMARCA5, IMP4, EPHB3, NOTCH1, TWF1, MAD2L1, MIR5100,
AARS1, FADS2, LRIG3, FAM133B, MAGEB3, ZNF771, HIRA, DOCK4, AP3S1, SRSF1, CA12, WDR45B, PDCD7, GANAB, SNORA52, NOVA2, PIBF1, ZNF598, GIGYF2, SDHC, RANBP3L, STOML2, C5orf34, COASY, DIMT1,
APOE, TRIM23, TMEM62, STIM2, PDE7B, BCL2L2, CTDSP1, GDE1, CTH, RBM48, PTER, TRPC1, BCL7B, MRPS24, GNL2, ACOX2, ATP5MG, UBFD1, RAB5A, LRRC61, SLC22A1, RABAC1, NUDT14, RRAS2, UBALD2,
MTREX, AHSA2P, CIPC, SDHAF2, ZC3H7B, KBTBD2, RHBDD3, CDK12, CCNG1, SELENOS, RRM2B, GSAP, DLL4, PRKAA2, RHBDD1, PPP1R12A, MAP3K8, TAF4B, NDUFAF2, LIN7A, EXOSC10, ECHDC1, SCAF1, MOSPD1, MTUS1,
CSRP1, TAF1D, ZC3H13, PYGM, NAE1, ENY2, RTF1, SLC5A10, ZBTB17, PSEN2, PAK4, NAA50, LHX1, INTS6L, HARBI1, BANP, IGFBP3, GALNT7, ITGA3, CCDC141, RNF19A, SLC22A4, LCLAT1, MAP3K3, NPAT,
DNAJC19, PLEKHG3, PRAF2, TSC2, EHBP1, PKD2, TM7SF2, ZC3H4, POLB, JMJD4, PMF1, NIT2, TMEM203, BAG4, NFRKB, STMN1, PFDN2, KANK2, TMEM170B, CUL3, CCDC61, KAT8, GPX8, ST7L, PMS2,
MEA1, RBAK, AR, IRF6, MAPKAPK2, POLR3B, HYAL3, RRP36, UBE3B, ZNF24, ATM, ZMAT2, ERCC5, AKNA, UQCRC2, RSF1, FHIT, UBXN1, HDAC1, ALG14, KDM1A, TYW1, DMAC1, ZDHHC5, TRAPPC13,
MOSPD3, TRAPPC6B, MAP2K5, CYB5B, EDEM3, FNIP1, FAHD1, CAPZA1, CYTH1, PRKAA1, ABCB10, MECR, NFE2L2, KLC4, CNST, PLA2G6, CDCA4, HMGN5, LRP6, DENND6A, SMIM15, FIGNL1, SCRN3, OTULIN, CCDC171,
NDEL1, ERLIN2, SPATA2, ZNF319, ACP6, H2AC13, SPRY1, THUMPD1, SFPQ, THNSL2, ZNF777, LAMTOR5, TRERF1, ZFAND3, NMRK1, ZMYND10, ADD1, MTFR1L, SSX2IP, KDM1B, ZDHHC16, KLF5, HMGXB4, PNPLA7, NOPCHAP1,
LSM14B, BMAL1, NR4A1, DNAJA2, RPL6, TOP3B, EEF1A1, L3HYPDH, SNRPB, PPM1G, ZNF248, HIPK3, CLN5, ING5, RAD54L2, HNMT, RPL8, NEK7, TANC1, NTN4, DENND4B, PPP2R1A, SLC25A15, SLIRP, ATPSCKMT,
TREX1, XYLB, ZC3H8, TMEM116, ZNF341, CCDC157, NOTCH2, KANSL1L, SOD1, GADD45A, PNN, ASB7, EPB41L5, GPD1, PDS5A, LITAF, H1-3, DNAJB11, GMPS, NEK9, TRA2A, PGM3, NUP93, ZDHHC4, TTLL3,
MIR93, IFI30, CCDC88A, CRKL, RMRP, EXOC5, SLC25A32, STAG1, TRAPPC4, PTPMT1, RNF11, ATP5F1A, HMCES, KLHL21, AKTIP, BAG1, PARP1, CNOT6, TARS1, PRRC2C, CYB5D2, ABHD5, ZFAND2B, RPS21, PALM2AKAP2,
ANTKMT, PSEN1, SETDB1, WBP11, TMEM126B, TGM2, LDAF1, METTL5, DDIT4, CDC34, STK4, H1-2, DMPK, ZCCHC3, TRIM44, TSNAXIP1, GABPB1, MIR107, SKA2, GRPEL2, WDCP, LAPTM4A, FLII, CX3CL1, GAMT,
VEGFC, CMC1, CDC42EP4, PLEKHA8, SMAP2, DDR1, TIPARP, IFNAR2, MAPRE1, PPP2R5D, H2AJ, ADAM1A, ZMYM5, PSME3, TTC7A, EGFL8, TFRC, TAF1, TMED5, PEX13, SLC13A3, RAB3IP, SMAD6, UVSSA, IL15RA,
MED4, COQ10B, C11orf58, SF3A1, EML3, FIBP, MAD2L1BP, POLR2F, RBM26, PUS10, TMEM234, MTMR4, ALDH4A1, CXXC1, ITGA6, KIAA1191, KCTD10, LETMD1, CASK, AQP2, B4GALT1, RIC8A, MIX23, SPATA2L, ZGPAT,
PRKAG3, SLC17A9, ANK3, EIF3A, CHCHD2, RNF216, HBEGF, SDR39U1, MAPKBP1, BZW2, EIF5A, GAS6, IFT46, KLC1, C19orf53, PPARGC1B, GSTT1, SERTAD3, ATP5F1E, PAG1, MIF, MAZ, NGRN, TUBGCP4, TMX4,
RNF186, ORAI1, FHIP2A, PTPRK, TTI2, CARD10, FIS1, PLSCR3, CHMP2A, ZFYVE19, TXNL4A, SFXN2, GPRASP1, JUNB, SNX14, BRD3, CLPX, ADAM17, TPD52L2, BTF3, SRSF7, ABHD11, RPL26, COPE, RPS2,
LIMK2, RANBP1, NELFA, BTBD10, HAAO, RNF146, RBM4, PHB1, ATP5MK, ARMC9, METTL16, ELK1, TMSB10, PARK7, NFKBIE, ABCC2, RTRAF, AHR, ZNF324, VPS29, ACSL4, LEPROTL1, LONRF1, BHLHE41, MDH2,
RRS1, GALT, SEPTIN11, HOXA9, ZFTRAF1, NUB1, RBX1, SPINK1, ZCCHC7, RTL8A, MKLN1, ARG2, ADPRH, RAB30, SLC35D1, PPCDC, TYW3, SCAPER, CPSF7, TIMP2, ZNF7, ALDH2, SNORA78, USP22, NXT2,
NFATC2IP, SELENOH, ANXA7, ZNF281, SLC30A9, TBX3, PFKL, KDM4A, NAGK, EFNA1, BLTP3A, ZNF526, TMEM205, PDE4C, MID1IP1, ANKRD11, GALNT3, SNORD15A, NR1H3, PRR3, AHCY, MED8, GLS, ORC4, JUP,
AHNAK, ARHGDIA, HYAL2, COX11, EHHADH, PLSCR1, APLP2, UQCC3, PPFIBP1, C2CD2, HAUS3, ATF4, METTL25B, SCAMP4, ECD, SKP1, AP1G2, COA7, PCDH17, RAC3, PPARGC1A, NUAK1, NRIP1, UBAP1, NT5C3A,
SLC39A1, MTCH1, MRPL30, CPAP, SEC11A, WASF2, DLC1, SIRT3, ATG4A, BCAP31, C11orf24, PPP1R9B, EI24, SPATA33, H4C6, TGFBR2, GALM, BRD1, OCEL1, CWF19L2, SRRM2, BAZ2B, MTMR12, COX7A1, BLOC1S1,
PLAT, PSMA3, PREPL, PLK4, REL, DDX55, MLH1, WDR47, BLTP1, OSR2, IFT20, KHK, DNAJC10, DALRD3, MTHFSD, SRPK3, GCNT1, STIP1, ARID2, CAPRIN2, ZC3H15, VPS72, HAO2, RPS25, EPS8L2,
MARVELD2, ARMC10, FBXO46, ZNF746, GLO1, TSPAN33, PIAS3, ALG1, LMO4, RMND1, PIK3R1, CABIN1, HYLS1, IK, ALAD, UNC13D, STXBP4, PCF11, CRBN, G6PD, DEAF1, NAA20, RHOC, CYB561D1, RPL18A,
PPP2R3A, EPHA7, NNT, TSR1, CLK2, TMEM106C, TCIRG1, MACROD2, MED17, EEPD1, TAFAZZIN, DHRS11, EIF4A2, SLC15A4, ING2, SPRYD7, PDZK1, TMED3, C11orf52, FAT4, CCDC78, WAPL, TSLIG3C, HMGCL, SPINT1,
CCT6A, SMURF1, SNORD35B, PSMD10, RREB1, PJA1, ELMO3, XPA, MFAP3L, COPS8, PIGN, ACBD3, EFCAB14, C8G, DAZAP1, NDUFB4, IMPACT, EPB41L4A, LANCL2, TMEM106A, TARS2, SERINC1, NHLRC3, LIG3, PRXL2C,
PAPSS1, CCDC127, LRRC28, SEC31A, CDS2, TRIM39, CCDC50, BAP1, BCOR, ID3, HOXC10, HEBP1, CCT6B, HEY2, TUBB6, TNRC6C, PRP4K, GNPAT, ZFP1, MPPE1, FZD8, ARFIP2, DDX39A, SLC33A1, AJM1,
ZNF32, UBE3C, ACADL, WDPCP, SIL1, AURKAIP1, SDHAF4, TLCD2, LGALS9, ACLY, FBXO9, IHH, SERINC4, OGA, TTPAL, WLS, PCMTD2, ARF1, FUNDC1, SNHG9, DCAF13, NCSTN, KNOP1, DDX3X, DTWD2,
ARL14EP, TAPBP, OSGIN2, CDK5, NUMBL, STOM, C6orf136, CDA, HMGN2, H2AZ1, FAM20B, DNAJA3, SYNCRIP, ZBTB7A, ATXN2, GPATCH11, RAD9A, LRRC8C, PIKFYVE, OSBP, BBS7, LUC7L2, UTP14C, EHMT1, MVD,
PRDX4, MEIS2, SLAIN2, SH3BP5L, CHPT1, TUBB2A, MRPL4, PGAP3, UPF2, SCAMP3, CXCR4, ULK3, LRP10, INO80E, VBP1, TMSB4X, DMXL2, ARL8B, RPL23A, LYSMD4, MYO9B, PRMT5, H2BC4, TANGO6, SPEN,
PRKAB2, EAPP, SASH1, YIPF1, LIPT1, SIAH1, ZNF592, MUL1, PTCD3, EML6, CBL, COMMD6, UBE2F, FAAP20, B4GALT6, CTNS, ATL2, TAF13, RBPMS, NFKB2, ZNF827, ABCB7, NEDD1, EZH2, LRBA,
SRP19, WIPI2, CCDC12, CDC42SE2, C12orf60, BRD8, TAF10, FARSB, UBE2G2, ADAM9, PYCARD, TDP2, CKAP2L, MRPL20, P3H1, TRAPPC12, MIR219A1, HCCS, NUP42, VPREB1, SLC9A6, THAP6, OXCT1, ALS2, SUPT16H,
SLC30A1, EXOC3L1, DIAPH1, BICD1, CFAP298, FPGS, TIE1, TMEM220, ROCK1, KIF15, MINDY2, H2BC3, PTPRG, SLC39A13, RPL17, RRN3, VPS4A, EID2, TENT2, YARS2, MYD88, PARD6A, PLCB1, PDGFB, TSFM,
ARMH3, PIGQ, PIGS, DNAJA4, DYNC2LI1, RAB9A, PDP1, WDR37, PM20D1, LYSET, POLG, TMEM219, FAM53A, SREBF2, JTB, RDH16, GPM6A, CAMSAP2, PXN, ABHD13, BLNK, FIP1L1, ANKRD33B, UBR4, FUS,
EPAS1, HPRT1, RANGAP1, CYSRT1, ABCC6, DYNLT1, QTGAL, PDHA1, CALU, ACOX1, SNX16, SHC1, PAQR7, YWHAE, SMC4, KLF2, MED26, BAG5, TMEM186, RBM12, POLR3C, BCCIP, NUP188, SLC5A5, CEBPD,
ZNF787, DRC10, EIF3L, TPK1, HSPE1, ATAD2B, NAT10, CCDC159, PWWP2A, RPL28, ZCCHC9, RESF1, MTMR11, ZFYVE1, GMPPB, ENPP3, SPPL2A, MMS19, RAB2A, PTRHD1, SMIM24, YWHAH, SLC25A42, LPIN1, RPS3A,
CYP27B1, ATP6V1B2, SRSF6, USP48, GMPPA, BORCS8, C9orf85, FRMD8, THUMPD3, HSPH1, MMADHC, CSNK1G2, TAB1, TMEM252, RFX3, GTPBP10, RPA3, DDX21, FBXO2, QKI, BMP2K, SCNN1A, GPC4, NDUFB3, TNFAIP2,
PTPN11, VNN1, RNF183, CHCHD7, DOHH, RNFT1, PPIL3, TRPT1, MED7, RPS27L, FAM13B, MUC1, HDAC2, EIF2AK3, SEC24B, NKIRAS1, UBA6, ACAD8, FBXO5, PDZK1IP1, GSTP1, INCENP, ANKRD17, NEIL1, MGAT1,
SMARCAD1, H4C9, IRF1, SEC22A, FAM110C, SH3YL1, ATP6V1G3, PIM1, LONP2, SARDH, LATS1, CHSY1, KIAA0232, HSPA4L, GATC, CIAO2B, WHRN, DDX6, AIRN, RPL13, TCP1, PROB1, VARS2, MIR345, AGPAT3,
DHX37, RHBDD2, DYRK3, WDR43, SERPINB6, ANKRD9, FADS1, PKM, PTMA, ROBO4, RFX5, ACSM3, ZFAND6, DPY19L3, SLC27A4, RBMS1, FCHO2, SOD3, ZHX2, SLC49A4, PIGB, ARHGAP35, WRAP73, CCM2, ETV6,
PPARA, TMEM223, ASPSCR1, TENT5C, LDHB, ZNF565, PSMB9, STK38L, AFF1, TTK, SLC1A4, ACTR3, PLEKHN1, PARP9, CDKN1B, DDIT3, C10orf88, RAB14, PPP1R2, NDUFB11, RAI14, LMBR1, CDO1, OST4, SIRPA,
KMT2E, GLYAT, HSPB2, FAM228B, CCNC, CRELD2, RBBP6, NOP2, SUPT4H1, PTP4A2, DDO, INMT, UMOD, ABL2, LRCH4, NDUFB2, LAMTOR2, C6orf62, SLC35H1, AP1AR, ZNF665, ACAA2, ANP32B, AP3M1, MXD1,
MAP1LC3A, ROBO1, SPATA13, SIDT2, ARPC2, CIRBP, RASSF10, UCP2, MANF, HAPSTR1, AMD1, LRRC27, RAVER1, CCDC15, TSTD2, RPS12, MED27, MIEF1, HNRNPA1, SMIM8, DAD1, IL17RB, FAM216A, MSL3, TMEM184A,
SERPINE1, PRPF3, WDR48, DNAJC14, MRPS14, HDGFL2, VPS8, FAM162A, SMAD1, CRK, MPC2, TSKU, FOXO4, GON7, HDHD3, EXOSC6, RBM25, KAT14, APC, TNPO1, BIRC6, PPP4R3A, MYL12A, LY6E, SYDE2,
RGCC, SLC25A17, TMEM87B, LSM7, MOCS1, ZC3H10, DDX59, ABHD14B, TRMT44, YIF1A, MCRS1, CETN2, ZBTB6, TAOK3, GPCPD1, MPG, SLC20A1, SUMO1, ANP32A, FBXW5, GRHL2, DDX17, MAPRE2, GFPT1, NUDT16,
PDRG1, PLGRKT, ABHD16A, STXBP5, CNTROB, FGGY, ARFIP1, COX7B, MAVS, CHKA, HMOX1, POLR1A, TACC3, CREB1, RTF2, ZNF451, RPS19, COX6C, SNX13, ELL, USP32, BZW1, CHD1L, RPLP2, PSMC3,
PWWP3B, NUP155, TBXAS1, METTL21A, PRPSAP2, VPS35, ZNF212, CCDC68, ACTR1B, FKBP4, SMU1, JADE2, FBF1, TTC1, TIGAR, HNRNPLL, PI4K2A, SDHB, RSAD2, ZFP91, CDR2, SDF2, NDUFA3, NSDHL, SLX4IP,
GSTM1, EXOSC5, HTRA2, TM9SF3, UBR2, SNORA16A, EXOC7, POLR3A, UBE2V1, GGNBP2, ZNHIT3, PSMB7, SESN1, GPR160, BRAP, KL, C2orf76, ARAP1, KLF4, TMEM278, LYSMD3, SLC19A1, HES6, KIF23, ATP6V0A4,
ZC3H3, NAPSA, GAS1, CAPN10, TBCK, SIRT4, UBR3, ARPC5, SPINT2, DPH7, PEX16, ICAM1, SGCB, SERPINI1, EEF1D, SSPN, TTC39C, TRAF4, COMMD1, SNN, GRAMD2B, CSNK2A1, SLC71A2, CDKN2C, TWSG1,
PRKD2, TSPYL4, ITGB1BP1, PLEKHG1, CLCN2, HYCC1, L3MBTL1, EIF4EBP2, GTF3C2, NAT14, RNF170, AKIRIN1, FXYD2, MICU2, SLC7A5, CDKL1, CCDC9, TCEAL8, NUP85, SSBP3, PSPN, ZNF668, C11orf71, PLCD3, HEXIM2,
GNAI2, SETD1A, ETF1, AAAS, SCO2, CCNI, COQ9, WDR1, PAPOLA, CD93, IRF2BP1, EBP, H2BC6, UQCC4, TRAPPC9, ITSN2, COPS7A, ATXN1, DCAF12, CCDC90B, TFB2M, SFR1, TRIM35, MCU, SPSB4,
RALY, NME3, TP53I13, SEMA3F, ACBD4, ASL, SLIT2, GSTA3, HYPK, ZBTB48, TET3, MARCKS, TMEM70, DCAF10, TESK2, IQCC, DEPDC1B, AP2M1, PHF7, ATP5PF, SCAND1, CDK19, SLC27A2, MTO1, SIRAL1,
TBK1, C3orf70, BSDC1, RFX7, SGF29, GNL3L, CWC25, RCL1, IRX5, ABL1, USP11, UBE2H, MAPK9, FOXI1, IFT88, GCDH, PRMT6, ABHD12, UBE2C, ZSWIM7, COPS7B, MIR2861, SNAP29, RNF114, GNS,
LRPAP1, CYP1B1, DDX3Y, CHAC2, ITPRIP, LYRM4, POT1, THBS1, GOT1, PDK3, REXO4, CREG1, TEX264, PHF20, ZBED3, DNAJC30, ZRANB2, RELA, FASTKD5, BECN1, ZBTB10, AMDHD2, CYP2U1, ZC3HAV1, ZNF518A,
ADRA2B, IER5L, H2BC12, ITPKC, ENTPD6, RPS5, RCE1, UBE2J1, FNDC8, LMLN, CES2, CHFR, ETS2, TNFRSF25, DNAJC2, DHODH, H2AC20, HEATR5A, SYAP1, SRSF2, FBXO42, TRMO, XDH, TRADD, GMFB,
UBOX5, ATF5, CUBN, EIF1AD, KIDINS220, CDNF, LSM1, GAREM1, MAP4K2, PRRG2, SULT1A1, SERPINF2, FEZ2, PRPF38B, SURF6, APPL2, ISCA2, MAGI3, ADCK1, GPR155, WDR74, KAZALD1, ADAMTS5, SECISBP2, YIF1B,
RTN4, MCM2, BLMH, WDR77, COX19, SF3B3, MOSPD2, CEP57, SKA3, ID1, COX5B, GPN3, PTCH1, NSMCE4A, CUX1, RCN2, FGF1, WBP1L, STK16, GMCL1, LSM4, ZNF175, RNLS, RBM5, DCPS,
BOD1, ATP5F1B, HINT1, ZNF43, TMA7, SNIP1, ATL3, PTGES3L, RDM1, PTK2B, GPATCH3, C1orf74, CCDC18, S1PR3, ZSWIM8, ZC3H6, BLOC1S6, MCAT, SRP14, GSTA2, N4BP2L2, RAP1B, GSTO2, LRRK2, ZNF219,
RABGAP1, STRADA, RAB8B, H2BC14, HEG1, PLPBP, RRP15, AAMDC, RAB11FIP1, ZRSR2, VWA5A, MIS18A, PDGFC, RPL3, PIGU, DTWD1, PRPS2, UBAP2L, DOLK, NPC1, BET1L, GTF2E1, LENG1, SNX17, LGALSL,
IMMT, MSH3, CYP51A1, FPGT, KDM8, PLEKHH1, RPL4, NKIRAS2, VKORC1, PUS3, ZDHHC14, CPT1B, SERP1, FN3KRP, ANAPC4, PLK3, TRDMT1, SLC10A3, ABHD14A, ASCC1, TMTC1, DPH5, ITPA, TDP1, ERCC6L2,
NR1H2, RPS14, ACADSB, TIMM44, OPLAH, E2F4, BRPF1, SAP30L, PHAF1, HECTD1, TRIO, ZCCHC8, SNORD49A, METTL2A, ARL3, SNORA24, CEP19, ZBTB21, DENND1A, CAPNS1, MUTYH, CTBP2, CSRNP2, LRRC1, UNC13A,
MAP3K7, CNNM3, CXADR, PPFIBP2, CTSO, UGDH, SEC61A1, ANXA1, AGGF1, BPTF, TMCC1, H2BC9, ACP2, GCNT2, ZNF292, PRXL2A, TNFRSF12A, METTL23, SLC46A3, COL4A3, CLDN6, FAAP100, SEC23IP, NOP14, CALM3,
RBBP7, GTF3C3, LYRM2, PYURF, BCL2L12, CNIH2, GPR137C, PHAX, PLXDC2, SLC17A5, ZNF628, PABPN1, MPV17L2, KLHL36, CPPED1, TMT1B, UAP1L1, FKBP14, PTPRCAP, AP1G1, ACTG1, HNRNPH3, ZNF507, CKLF, AAMP,
KBTBD3, MTERF4, GTSE1, TSG101, NCAPH, THAP7, ADHFE1, PHLDA1, RPLP1, GLOD4, ZC3H18, SAP30BP, SZRD1, LINGO4, MYNN, GAPDH, AP5M1, SCAF8, SLC9A8, MRPL51, NUP54, MTRFR, HSPA4, SCARB1, SLC13A1,
ARHGAP26, CRISPLD2, TMEM240, TCN2, PPP1R11, TLK1, STPG2, CDKL5, TIGD2, PDK2, ECE2, SART1, SRRM1, DDX23, RPTOR, TBL2, AGPS, FOXJ3, RHOF, MTFR1, AQP5, FAM3A, PCBP4, TMEM161B, HSPB6,
FAM174A, TMCO4, PDXDC1, RSPH3, MRPL16, SLFN12, BPHL, FCHSD2, SF3B1, EIF5B, MGST1, SLC35A1, POLR2D, MED24, ABHD6, MRPS21, HACD3, MRPL41, TLK2, RAD50, MSN, MAPK1IP1L, TIAL1, NAAA, ELP3,
FES, COP1, NPEPPS, ZSCAN12, MRPL45, WNK4, NAP1L1, MARF1, MLF2, ATF6, TLCD3A, CDKN1C, BUD31, HOXB5, MRPL44, BCL2L13, TRIM24, SESN3, CTDP1, BPNT1, DMAC2L, SFN, MRS2, GUCD1, PICALM,
MAP4, CCDC85B, GLYR1, DAZAP2, FGFR1OP2, NDUFS8, PGAP1, PXMP2, TEAD3, ZNF638, UBA52, SLC12A2, SEC63, SMIM7, PIGF, TRMU, RNF26, RIC1, RBIS, EZR, PRKACB, HSPBAP1, RFC4, CCT3, DHX36,
NRBP1, CD63, SLC25A14, CCDC25, AVL9, PSMC3IP, KLHDC3, NDUFB6, CCAR2, COX6A1, TIGD3, RPL38, GOLGA1, VRK3, TP53INP1, ARMC8, DCUN1D5, RAB3GAP1, ELOVL1, DUS1L, CLPP, RGL3, PER2, FUCA1, ARHGAP27,
SETDB2, KIN, CTSB, SORD, CCDC174, COX7A2L, AZIN1, ZNF563, P3H2, MIR503, LRRC24, USP36, PEA15, IRF3, RECQL5, IPPK, PSMF1, RNMT, CLCN4, CYC1, BOP1, CHDH, PPP2R5A, NAA16, TP53RK,
GEMIN2, S100G, TRAIP, IGSF8, AGBL3, ERGIC2, SLC35E4, SEC62, KRCC1, MOB1A, KLF16, ORC2, USP3, SMIM19, C2orf42, NUPR2, HILPDA, AEN, EXOC8, SELENOO, DELE1, DANCR, ALDH9A1, MORF4L1, ZWILCH,
POLR1D, MRTFB, BMP7, SRSF9, PSMA4, BCAS3, TOMM34, OSBPL9, SEMA3C, TRAPPC5, HMGN1, NSMCE3, LGALS8, SH3BGRL2, TEX9, CLCN7, PYROXD2, RHEB, CRYAB, PIP5K1C, PGAM1, TMEM41B, FOXO3, LIG4, CALB1,
COMMD8, SLC48A1, PARP16, NQO2, EMC7, BORCS6, SF3B4, DCLK3, CA2, ABCA3, STARD3NL, C17orf75, CEP85, ANKRD26, DHCR24, DBNDD2, CCT4, SLC16A5, TMEM86A, PANK2, ZBTB33, VPS13B, CD82, NUCB2, MEF2D,
NFAT5, RASD1, ZNF761, ESCO1, ZNF653, LSM6, FHL3, AGFG2, SRRT, OXSM, RBM8A, FABP4, ATRNL1, C4A, RRP1, NOAZFP, INKA1, STK11, STXBP3, YIPF3, TAGLN2, USP4, PPM1L, KDM5B, PECR,
SLC16A9, ZKSCAN1, DDX56, C1orf56, SNORD83B, USP39, H2BC21, CD38, C22orf23, ALG2, PARG, PLA2G15, ZNF770, PI4KA, EXOSC1, BAHCC1, NGLY1, MXD4, AGPAT1, FANCB, MKKS, ATXN2L, LMBRD1, EXOSC8, USF1,
MAP4K3, ARID3A, C8orf76, PXDC1, KLF6, GBE1, PHYHIPL, MAPK6, MSH4, ZFHX2, SWAP70, MRPL39, VDAC1, IFIH1, CRADD, SLC35B3, AKAP1, GM2A, PIGW, FGFR4, KDELR2, TAS1R3, QARS, RNU11, DOCK8,
NCAPD2, DCBLD1, NDUFA5, PGGT1B, NSMCE2, HMGB3, TAF6, TTC36, TACC2, POLR1C, CLPB, EXOC3, SALL1, FMNL1, PPP4R2, WDR45, SLC35F5, CHURC1, PSMA5, TXNL1, MVP, HSD3B2, ARPC1B, PC, SNHG7,
WDFY3, CANX, USF2, YOD1, TSGA10, HHAT, STRA13, SLC25A38, LYRM1, RASSF3, POMGNT1, MIR424, MRPL52, TEX30, PDIA3, AFTPH, LRRC47, FBXW4, KCTD5, SOX18, ADM, IRX1, EEA1, CBX8, ABAT,
SCARB2, GEMIN6, IL17RA, USP27X, MMD, RRAGD, POP4, SLC29A2, ANKRD10, CAB39, UBTD1, LIN52, SEC23A, CCNL2, ASB15, DNAJB14, CASC3, SELENOP, RABGGTB, SNORD43, SCARNA2, RNF25, FAM13A, MYH10, MAP3K21,
MARVELD1, CBX3, SCRIB, ATG4D, KIFC2, CSTB, VSTM5, ANAPC10, ZBTB2, ARMCX5, THBS3, PPP1R16B, ZZEF1, GPBAR1, HOXB6, GTF2H3, XRRA1, PLEKHA6, PNRC2, MRPL33, INCA1, ANXA2, SLC35E3, SQOR, TMEM64,
RNF19B, IFNGR1, DEPTOR, STAM2, DEXI, MICU1, MSRB1, FBXW2, EPB41L2, ENPEP, KIF20A, SLC22A6, FBXW11, AQP1, SBDS, F2R, CMTR1, G3BP2, ZWINT, PUS7L, CD99L2, NF1, MPZL3, FOSL2, KYAT1,
CFAP141, KLHL17, SNX1, DIS3, EARS2, EIF2S1, SEMA7A, HDAC6, PANK3, UTP14A, GATD1, RAB40C, TMEM87A, RBBP9, AKAP13, MRPS33, UCK1, SMAD5, RPRD1B, HMGXB3, ZNF205, LNPK, RPS6KA2, DDI2, MCRIP2,
TEN1, SRGAP2, TUBA1A, MAP3K12, FARP2, TRMT2A, RAN, USP34, RPE, PCM1, MPZL1, JOSD1, TRIP11, USP18, RNF149, RAD52, CLCNKB, CDK10, POLR3GL, KIF5B, ZNFX1, PTPN4, RACK1, CIAO1, SPMIP4,
SNORD95, BOLA1, KTI12, GRPEL1, PRKAG1, MED15, NIBAN2, SLC9D1, SARS1, TRMT11, HIBCH, FLNB, RBM15B, CKS1B, EPRS1, ZNF251, PSMD12, RBM10, FBXO36, GNPDA1, DOP1A, ACAP2, PTGES2, FAM117B, TNRC6B,
ILRUN, NOM1, JPT1, ST3GAL3, SPRED2, CENPK, CCN1, COG3, GOSR2, APPL1, HNRNPA2B1, UQCRB, PIGV, ASAH1, TLE4, BTBD8, EMC2, NUMA1, TBCE, ATE1, CEP290, SMC1A, GTF3C1, EVC, DNAJC18,
DENND4C, AHSA1, ALG10B, ABCD1, DAO, COL4A6, SLBP, NPRL3, DCXR, ZNF710, ANKS4B, EVA1A, MALSU1, DSN1, UQCR10, TRIP6, MIA2, RFXAP, IMPDH2, CARNMT1, STARD4, OXNAD1, SLC7A6OS, FOS, EPM2AIP1,
CROT, DSTN, FASTKD4, TNK1, TAGLN, LONRF3, SNHG10, SMIM14, TMEM169, UBE2E3, BCL10, ORC6, ZNF821, SPSB2, TSC22D3, C1orf174, MBLAC2, TCEANC, SPCS3, COBLL1, ZNF503, BAMBI, ITPRIPL1, DENND3, EXOC6B,
SEC16A, RPS18, AIMP1, NKAP, SNRNP35, PLXNA2, TCEANC2, PHLDB3, CLINT1, OAT, SLC25A39, BRWD1, SLC7A13, MRPS18A, STARD7, STX4, ELOC, SEC61G, TUBA4A, CDKL3, RPS6KA3, ACTB, SBF1, ANO6, RASIP1,
MISP, ALG5, TBP, ZNF318, TNFSF12, YWHAG, RAPGEF6, RPUSD3, TNFAIP8, CHD1, DENND2B, TFE3, PSPC1, HSBP1, RNF8, RAB11A, FUNDC2, ADCK2, PPP3CA, PPA1, SMARCC1, DDX20, LBR, IFT74, PRR13,
RB1CC1, CDKL2, VPS26A, NOL10, TMEM52B, SNX8, IARS1, MRPS22, USP10, FBXL9P, CHEK1, FCSK, SOD2, TEX14, RINT1, SIPA1L1, ANAPC11, POLR2J, BIK, ICOSLG, ZNF438, ALKBH1, KHDRBS1, GZF1, TRIT1,
AZIN2, DENND11, CHMP7, RPL41, ADK, COMMD7, KLHL18, CAMK1, TMEM260, PPID, SNORD87, CCDC198, NDUFAF8, IGSF11, RXFP4, NKAPL, RIDA, UAP1, GEMIN4, SLC18A1, DDX18, HTT, MYO19, MAN2C1, POGK

Gene set: POLR2A_kidney_mm9_1
